Organism: Homo sapiens
Source: ChEA3 tissue library, prostate
Content: genes co-expressed with the factor in samples of this tissue

Co-expressed genes (300):
SIRT6, SPATA2L, SDHAF1, ZNHIT2, ABHD8, SCAND1, RPL8, DGCR6L, TRIM28, SLC25A1, TAF6L, ZNF787, ENDOG, SNAPC2, SSNA1, NR2F6, MRPL12, TMEM250, PTGES2, THEM6, SLC39A3, STK11, BORCS6, GLTPD2, RPUSD1,
IRF2BP1, ABHD16B, GJD3, ZNF282, MIF, MPG, MRPL38, UBE2S, NUBP2, MRPL4, SAC3D1, MRPL41, PDF, CLPP, EMC6, GAS2L1, MAP2K2, FAM174C, POLRMT, AC007325.4, ZNF524, CSNK1G2, FBXW5, R3HCC1, GARIN5A,
TMUB1, PSMD3, TIGD3, ADAT3, SCAF1, MAP1S, RBM42, TRIR, FKBP8, LAGE3, ZNF784, GSS, TSSK6, TMEM129, DDX49, GPS1, C19orf81, ESRRA, FBXW9, MRPS34, EID2, STK32C, CDKN2D, CHLSN, PRR7,
C19orf73, OXLD1, MBD3, USP5, ZMYND19, FASTK, FLYWCH2, KATNB1, TMEM238, THAP11, TSSC4, TP53I13, HNRNPL, KLF16, PIN1, DDX28, VMO1, U2AF2, AC018755.16, RAB35, FPGS, INTS5, BTBD2, NUDT16L1, ANTKMT,
POLR2E, HMBS, ZNF668, RPS2, AKT1S1, GPAA1, NDOR1, SLX9, WDR18, FARSA, CTU2, SENP3, LMAN2, ADRM1, EIF4H, NELFB, REXO4, RNF126, UBE2M, ARF5, THOP1, DOLPP1, YIF1B, GNA11, MEPCE,
TPRN, SGTA, TIMM44, NT5C3B, PDXP, ALYREF, SLC52A2, SLC33A2, TSR3, MKS1, CDPF1, EEFSEC, ECI1, DNAL4, CCAR2, HSPBP1, HINT2, MRPS26, BSG, ADCK2, STUB1, RCC1L, MYDGF, ERAL1, BBLN,
CCDC106, COPE, TAB1, CCDC85B, CDC34, RPS19BP1, FXR2, POP7, YDJC, YIF1A, CMC4, RP11-80H5.5, PWWP2B, ZNF628, PARD6A, AHCY, ZNF777, MCRS1, NR1H2, ELK1, SNRPB, YJU2, NSMCE3, FBXL15, BABAM1,
RPL18A, ZNF653, TEDC2, DNAAF5, TBCB, KCTD5, CACTIN, PAGR1, PAXX, INTS15, SMARCD2, C17orf100, GET3, CTB-50L17.10, GALR2, RPS2P5, TMEM187, GPR137, MPDU1, PKN1, UBL4A, EVI5L, TMED1, MRPL49, LSR,
WRAP53, PUF60, ADISSP, NDUFV1, PRDM12, SLC25A11, BRME1, ZNF408, IRAK1, DNPH1, SURF1, COASY, UCK1, B3GAT3, PKP3, AF131216.1, NFKBIL1, SACK1H, MLF2, PPP4C, NDUFAF8, ACADS, PTBP1, CBX8, TGFBR3L,
PEX11G, GMEB2, ZNF598, DUS3L, PPP1R14B, TELO2, TMEM203, ZCCHC3, HACL2, ETV2, RAVER1, ARHGDIA, PIERCE1, CLUH, ELAVL1, RILP, CRB3, HNRNPA0, AIP, CFAP119, KCTD17, CCDC22, CD320, PIK3R2, NLRX1,
KHSRP, TSEN34, NAT14, BAD, NHP2, RP11-262H14.5, CYC1, DNLZ, SPEF1, VARS2, HPS6, BTBD6, DVL2, SF3A2, CDK5, TST, MRPS12, GNB2, SLC25A39, WRNIP1, H1-10, UNC45A, TUBB4B, PAK4, ELAC2,
MID1IP1, MYPOP, SCO2, ODAD3, BRAT1, CDR2L, ZNF511, SMARCB1, SLC27A4, THAP8, REPIN1, RPP25L, ZNF768, COX8A, DDA1, PRKAR1B, ZDHHC12, PMPCA, SLC2A4RG, DDX54, POLD1, BCL2L12, DOHH, PPFIA3, CHMP1A

Transcription factor: ZNF837 (zinc finger protein 837)
